# Nkx6-1 (NK6 homeobox 1) (part 1 of 2)

Organism: Mus musculus
Source: TFLink, small- and large-scale evidence

Targets (3818):
Ncoa5, Celf1, Wasf1, Cfap44, Exosc4, Zfp24, Uggt1, Dnmt1, Zfp11, Emg1, Tut7, Ncam1, Rps6ka2, Ptcd2, Mepce, Zfp521, Gm26938, Ppig, Smc6, Pla2g2c, Ywhah, Tuba4a, Nkap, Gpr137, Nif3l1,
Taco1, Atp1b1, Sarnp, Slc35f5, Ankrd13d, Klrg1, Serf2, Tab1, Capza1, Ttll11, Nmt1, Rcan3, Spast, Cxxc4, Snx32, Pcid2, Synm, Rorc, Myo5b, Reep6, Zfp90, Zfp827, Spon2, Alg9, Pigu,
Cntnap2, Zfp960, Phlpp2, Sar1b, Kbtbd7, Tspan31, Ogt, Trim24, Snx1, Ubxn6, 2610008E11Rik, Tigd3, Spred1, Otud6b, Katnal2, Pgap2, Znhit6, Usp43, H2az1, Rbms2, Psme2, Ankzf1, Cish, Acad8, Got2,
Phf8, Ube2q1, Ap1m1, Med8, Sertad3, Ticam1, Zfp784, Helq, Clk2, Dhx33, Timm22, Stpg1, Rap2b, Szt2, Ppil4, Zfp759, Eaf1, Eef1b2, Zc2hc1a, Mov10, Or1ad1, Upp1, Zcchc4, Pfn2, Taf1c,
Polr3g, Mrpl21, Nelfb, Retsat, Ppa2, Otud3, Pcsk4, Entpd5, Rad51b, Ccni, Use1, Atp2a2, Dnmt3b, Arl3, Sf3b2, Rhd, Timm21, Ccdc89, Eef1akmt2, Madd, Abhd17a, Cstad, Plxna2, Mapk1ip1, Wdr17,
Maf, Blvra, Cdk5r1, Polr2l, Usp14, Cltc, Dhrs7, Arl2bp, Zc4h2, Mamdc4, Eri3, Drc10, Casz1, Lrsam1, Atp7b, Tyw5, Hsdl2, Ccdc32, Cdk5, Ash2l, Ikzf5, Rexo4, Slco5a1, Nipal1, Dhcr7,
Aff1, Irf2, Ndc80, Cited4, Rpl6, Xk, Emb, Vmac, Tet3, Elapor2, Pxylp1, Ep300, Srsf7, Bzw2, Nol8, Itsn2, Smim7, Smad6, Rfx3, Rubcn, Gtf2h4, Fastkd5, Ncor2, Rps20, Pde11a,
Ppp1cb, Elmod3, Washc1, Or51f2, Commd3, Naa15, Xpnpep1, Nemp1, Mfap1b, Cdk5rap3, Yjefn3, Klhl11, Trio, Sub1, Fbxl9, Nkiras2, Ehd3, Ccdc85c, Nkx2-2, Arpc3, Zfp106, Polr2m, Svil, Ankmy2, Sirt2,
Zfp384, Hspa14, Ccny, Ndufs2, Ormdl2, Amigo3, Klf4, Gen1, Hdac4, Prrg2, Rai1, Clcn3, Nktr, Mid2, Urm1, Dda1, Midn, Haus6, Ndufa11, Psmb3, Mtmr3, Rpl30, Nle1, Gtpbp6, Stub1,
Cntnap3, Parg, Aktip, Apoo, Slc25a25, Prpf4, Asrgl1, Mipol1, Ddb2, Mrgbp, Strip1, Acadsb, Dclre1a, Trap1, Pask, Atl3, Bloc1s4, Mtcl1, Fnip1, A830005F24Rik, Nono, Wdr18, Swi5, Hax1, Sgms1,
Timm10, Ndufc2, Sult1c2, Ptms, Map3k9, Ndufaf3, Pdp1, Sel1l, Kif21a, Fez1, Rab5c, Zfp948, Cfap210, Csde1, Idh3a, Cacna2d1, Svopl, Dlgap5, B3galnt1, Ppwd1, Hip1, Brd7, Gtf2e1, Tfeb, Uxt,
Cebpd, Alpk1, Zfand6, Adamts6, Tomm6, Slc18a1, Tango6, Nbn, Rcc2, Zbtb45, Ppp2r2d, Palb2, Anapc10, Prpf38a, Anapc4, Wdr24, Myh10, Dexi, Uba1, Rpp14, Nudt13, Oip5, 4833439L19Rik, Eif3d, Arl4a,
Mettl17, Ccng2, Wbp1, Cacna2d2, Hmbox1, Klhl20, Apmap, Crlf2, Rassf6, Gale, E2f4, Mnd1, Xntrpc, Usp5, Hagh, Vstm2l, Adgrb3, Brca2, Ammecr1l, Kmt2b, A930033H14Rik, Zbtb11, Tube1, Slc25a51, Nisch,
Hint2, Atxn7l2, Tmem203, Cops7a, St14, Ptrhd1, Etv5, Ubox5, Snrnp35, Ubr7, Camk2n1, Gem, Cox16, Ins1, Ppp2r3c, Mrnip, Dcaf11, Slc26a6, Faf1, Eif4ebp2, Rps6ka5, Cnppd1, Sh3bgrl, Gemin7, Atg4b,
Lmbr1l, Vps13a, Galr3, Aff4, Tmem39a, Odad4, Wfdc16, Gpatch1, Bad, Anp32a, Tshz2, Ubap2, Vps45, Mmachc, Rnf169, Ssrp1, Casp8ap2, Tmem242, Mrfap1, Rad54l2, Hikeshi, Asic5, Wdfy1, Nol4l, Bcar3,
Nsmaf, Dnajc18, Arhgap6, Rpl27, Alkbh5, Rufy2, Mrps17, Arhgef1, Oga, Prickle1, Nusap1, Zfp971, Nme5, Zfp715, Taok3, Stard7, Mpc2, Gm26566, Tsc22d2, Capns1, Insig2, Atg16l1, Smim10l1, Btbd3, Foxp2,
Dixdc1, Mrpl9, Smim8, Trmt13, Spcs3, Ube2h, Ing2, Dapl1, Zswim1, Trim17, Tpra1, Emc2, Plrg1, Tm4sf4, Tmf1, Tex261, Vti1a, Ighmbp2, Ppargc1a, Tnik, Impdh2, Fitm2, Caap1, Nutf2, Rpl22,
Farsa, Cdc42bpb, Zfp810, Yars2, Aimp1, Zfp113, Cebpa, Slc23a2, Parp2, Ddc, Pomt2, Cgrrf1, Gpr3, Supt3, Epb41l3, Tmem97, Ric8b, Rbm48, Cnih1, Lrrc61, Cdh8, Trabd, Hmgb2, Eprs1, Sec16a,
Abcf2, Cfap119, Stt3a, Scn3a, Gfus, Myo7a, Rab39b, Ywhaq, Clba1, Pcbp2, Ncoa2, Cmtr1, Rab33b, Fam149b, Tspyl4, Dnal4, Fahd1, Tbcc, Bivm, Mmab, Stil, Cwc27, Mipep, Acaa1a, Elf1,
Rmp64, Grn, Ccdc90b, Ptpn3, Tspyl2, Rnf4, Ugt1a9, A330017A19Rik, Gm28557, Atosa, Eva1c, Apbb3, Ints4, Slit2, Psmc5, Lrrc45, Abl1, Lpin2, Zfp169, Inppl1, Anapc15, Srsf11, Usp25, Zfp212, Pus10,
Yju2, Drosha, Elob, Gm28051, Lrriq3, Ccdc92, Stard5, Arih1, Zfp87, Rrp8, Csnk1g2, Tssk6, Pappa2, Aste1, Wdpcp, Pls1, Prdm13, Morc3, Chchd1, Dtx4, Zzef1, Xrn2, Herpud1, Stxbp4, Chtop,
Ranbp6, Cnst, Camsap1, Srfbp1, Usp9x, Aldh9a1, Rap2a, Wdr83, Rasa1, Chmp5, Mob4, Adprs, Hdac10, Kif20a, Adam22, Crtc3, Gnb1, Kctd7, Gm42791, Ssbp3, Ssna1, Uqcrc1, Rpl27a, Cenpp, Igsf9b,
Smarcal1, Nabp1, Nmnat1, Rpl18, Kcnmb2, Wwp1, Calr3, Atp6v1c1, Lmbrd1, Ccdc50, Rap2c, Dnajc13, Ppp1r15a, Gpr146, Fastkd2, Racgap1, Nolc1, Arrdc4, Ccdc59, Ing3, Mapk10, Gm28043, Ero1b, Mzt2, Fam234a,
Aplf, Fem1b, Zfyve19, Gabpb2, H2bc7, Gprasp2, Nfat5, Ppcdc, Coq4, Zfand1, Timm17b, Gan, Rpl22l1, Xrcc2, Cd164, Sertad1, Plxnb1, Eif3e, Rab28, Sec24c, Osbpl5, Tsfm, Bag3, Psd4, Plch2,
Dctpp1, Ruvbl1, Marcks, Ehd1, Thyn1, Otud7b, Tmem80, Trpm2, Dus1l, Tmem243, Clstn3, Rasal2, H2ac13, Tpcn1, Rab7, Tecpr1, Pum3, Gapvd1, Mcm4, Wtap, Map2k6, Arl15, Vasp, Trir, Syn3,
Asf1a, Diaph1, Fras1, Pex3, Nadsyn1, 1810062G17Rik, Vps72, Fan1, Plk1, Garem1, Alkbh3, Zfp398, Ypel5, Utp6, Ins2, Dnajc16, Qser1, Gcnt4, Dcxr, Pdcd2, Klhl28, Oosp3, Polr3f, 2610021A01Rik, Foxo6,
Tenm3, Zfp668, C4bp, Dnajc2, Foxn3, C2cd5, Adrm1, Golt1a, Noa1, Tmem167, Bcl6, Garre1, Chd2, Cspp1, Tbc1d10b, Ccz1, Kctd15, Kif2c, Pts, Lsm3, Tspan5, Anks3, Gid8, Lrrc9, Cdc25b,
Dcaf5, Maco1, Fbxo38, Stx16, Cbx5, Pex12, Plekhh3, Pdcl3, Pknox2, H3c2, Abhd18, Hes6, Kyat3, Ints5, Dnai2, Pabpn1, Ndufa5, Id2, Usp29, Slc25a20, Poc1b, Dmac1, Aco2, Marf1, Mdp1,
Ccnl1, Kifc5b, Agk, Slc2a2, Nyap2, Ndufb7, Golga2, Clptm1l, Cox11, Mapkapk2, Hsp90b1, Odad3, Pdxp, Rps23, Fastkd3, Mrps31, Mrpl16, Ddx47, Gm29394, Smim30, Ccdc12, Thap12, Rgs7bp, Cyb561a3, Metap2,
Slc25a23, Akt2, Cep295, Utp4, Klhdc4, Inhca, Foxd1, Coil, Oxnad1, Trmt61a, Dzank1, Nav1, Pabpc4, Mn1, Rnf216, Armc1, Ubb, Ftsj3, Kras, Cflar, Rbm34, Brd8, Nup54, Dst, Spart,
Ppp6r3, Eif1ad, Ppip5k1, Tcf4, Pradc1, Vps25, Hgs, Coq5, Pagr1a, Exosc5, Nup93, Grb7, Slc23a4, Ddx17, Dnaaf10, Iqub, Atp5mf, Btrc, Tor1b, Zc3h4, Spout1, Mrpl55, Isoc2a, Sugp2, Zfp976,
Tafa5, Tma16, Fam221a, Mysm1, Fstl5, Samd13, Gcg, Lclat1, Gdap2, Pde1c, Flywch2, Chmp1a, Tcaf2, Tdp1, Ercc3, Impa1, Rbfox2, Zc3hav1, Cdc42se2, Lsm6, Pex7, Arhgef9, Thg1l, Mrps30, Slc39a1,
Tmem79, Otoa, Tcp1, Crebzf, Zfp58, Ipo7, Trappc2l, Phox2b, Prdm9, Itgav, Rps15, Itsn1, Cnot1, Tmtc2, Rpl10, Msx2, Syap1, Thsd7a, Snrpb2, Togaram1, Polr2e, Sephs1, Arhgap1, Ahcyl1, Tchp,
Pprc1, Jazf1, Emc7, Exoc2, Wipf1, Sun2, Kansl3, Gnl3l, Mrpl39, Prkab2, Mrpl28, Zfat, Heatr1, Nek11, Nqo2, Wasl, H2ax, Timm9, Pank4, Edrf1, Rdh11, F8a, Gsk3a, Pkd1, Otop3,
Slc25a19, Phf7, Nras, Dedd2, Ube2d3, Kbtbd6, Ap4m1, Slco2a1, Sh3bp1, Birc6, Mycbp, Bod1l, Ccdc88a, Fem1a, Sclt1, Lrp11, Selenoi, Cdk5rap1, Cand1, Ddx18, Rnf166, Idh1, Uevld, Sez6l, Tcf7l2,
Cdkn2aip, Ywhab, Suco, Pde10a, Arfrp1, Acin1, Ambra1, Setd1a, Ino80d, Pnpla8, Vav2, Sgf29, Cytip, Zfp276, Commd1, Pnp, Rpf2, Heatr5a, Poglut1, Naa20, Or8g32, Fbxo45, Trappc2, Srpra, Erp44,
Slc30a7, Invs, Dnai1, Cdhr18, Apba1, Usp16, Sec23ip, Zkscan5, Nup155, Rbmxl1, Nbea, Sfxn1, Pip5k1c, St7l, Acbd4, Gm21974, Ensa, Sumf1, Tmem135, Prkcsh, Thap4, Eif3a, Mia2, Vps4a, Ptpa,
Ldhb, Rgs13, Btbd9, Ndrg3, Slc1a1, Timm50, Slc22a15, Kiss1, Ranbp17, Gprasp1, Nf2, Adnp, Lmo3, Defb1, Dpp3, Hoxd8, Wfs1, Smpd3, Golga3, Tmco6, Marchf2, Inpp5e, Mrpl24, Anapc1, Raver1,
Gba2, Rpl8, Atxn2l, Nup133, Cxxc1, Dennd6a, Sptlc2, Selenof, Ndufs5, Serbp1, Ube2s, Pex1, Vmn1r231, Tomm20, Mcm7, Pnpla6, Hnrnpu, Nectin1, 9430069I07Rik, Eif4b, Fdxacb1, Slc26a7, Pcbp3, Rbl1, Acsf3,
Dpp8, Ptpra, Pgm2l1, Fyttd1, Slc25a26, Krt6a, G6pc3, Yipf5, Grb2, Sfr1, Tspan4, Prdm4, Zfp280d, Cpap, Dcun1d3, Commd8, Dynll1, Fyb1, Plaat3, Ryk, Mfhas1, Spc25, Rapgef1, Tbr1, Prkdc,
Pxn, Lars1, Tprg1l, Zbtb8os, Tmed2, Uqcrc2, Dpp9, Commd7, Zfp938, Ppme1, 2700049A03Rik, Wrap53, Elavl4, Plaa, Gfm2, Ube2e2, Exph5, Cenpk, Actn4, Sec22b, Il18, Dhodh, Hyal1, Ntan1, Oxr1,
Ccdc163, Nf1, Donson, Acot8, Cul4b, Gorab, Qtrt2, Ap1g1, Zscan25, Mtfr1l, Mtg1, Cggbp1, Dnaaf3, Triobp, Adcyap1, Pms1, Akr1c19, Lmln, Fam43a, Igf1, Sack1h, Tmem69, Atg16l2, Tent2, Kcnb2,
Rapgef6, Baz1a, Klhl18, Caprin2, Pcgf3, Isca1, Laptm4b, Ube4a, Arl1, Sirt1, Chrm3, Calm1, Sec31a, Ppp1r8, Grk2, Bmf, Zfp995, Ufm1, Cox7a2l, Tbl1xr1, Arhgap11a, Ghr, Homer1, Ttc4, Sec24a,
Adamtsl2, Snrpg, Gtf2ird1, Epn1, Kalrn, Cdc73, Srgap2, Ldhd, Nbr1, Gtse1, Snx12, Retreg2, Poglut2, Pin1, Fzd7, Heatr6, Cfap20, Napg, Napb, Rbbp6, Plp2, Mettl3, Meis2, Plcb3, Wdr59,
Nub1, Zwilch, Mob3a, Rragb, Trp53, Trmt10a, Fam110a, Gm20458, Cant1, Ttll13, Nt5m, Snx25, Dyrk1b, Dnajc24, Cln5, Klhl32, Dnajc14, Rad17, Nop53, Dap, Mterf4, Arap1, Qdpr, Armh3, Tbc1d2,
C1galt1c1, Septin7, Egr2, Rhbdd3, Ccdc77, Lsm5, Timm29, Zeb1, Sympk, Lrrc42, Carf, Tlnrd1, Ifi35, Phb2, Tmigd3, Zfp354b, Ranbp10, Spryd3, Coa4, Rpl36, Rnf157, Acp6, Zfp933, Ift81, Mrpl12,
Zbtb40, Arhgap12, Rhbdl2, Myo1c, Birc3, Ramacl, Snx13, Gstm1, Get4, H2ac7, Epc2, Sema4d, Sec23a, Fam181a, Ddx56, Dynlt1, Ctif, Ctu2, Cox20, Tmprss4, Setd2, Zfp27, Zfp935, Cdca3, Rnpc3,
Pkdcc, Kdm8, Rnf31, Wdr25, Crabp2, Zfp148, Txndc9, Rnpepl1, Eif2b4, Hdgf, Stimate, Zfp707, Mtx1, Psph, Syt14, Wdr53, Fmc1, Dnttip2, Pex11g, Mpdz, Rbm8a, Trim23, Atg14, Trip10, Tprkb,
Zfp770, Kdf1, Polr1has, Abhd12, Arid4b, Trp53bp1, Zfp865, Triap1, Clu, Cux1, Fpgt, Pkib, Cep120, Lrmda, Pcsk1n, Gm42878, Bet1, Zc3h6, Ntrk2, Dnaaf11, Psmd12, Papolg, Akap7, Hist1h2ap, Sys1,
B9d1, Tlr4, Ccdc126, Kdsr, Zfp961, Smc3, Atxn7l3b, Med26, Gpkow, Mettl9, Leng9, Stx6, Txndc12, Tmx3, Sell, Ift52, Gtf2h2, Fry, Cep152, Nup43, Alg3, Fbxw7, Nprl3, Ofd1, Psmd9,
Znhit1, Dnph1, Ctxn2, Wbp11, Cirbp, Dctn3, Aacs, Ppp1r37, Foxa3, Irf8, Kcnip4, 4930558K02Rik, Rps15a, Uqcc3, Nrbf2, Bud13, Rbm4b, Nr6a1, Ifnar1, Rcc1l, Ptbp3, Nufip1, Jtb, Yrdc, Otud1,
Utp3, Marchf1, Zpr1, Hook1, Mreg, Gpr107, Smarcd2, Gm10645, Vps35l, Ccdc162, Zc3h3, Stau2, Agl, Agfg2, Vezt, Snx21, Senp6, Spry4, Fam181b, Wipf2, 4930524J08Rik, Etv4, Cdc123, Gng4, Amer1,
Rptor, Snx14, Eif2ak3, Tmem184c, Abt1, Actr3, Esrp1, Mmut, Krt4, H2bc9, Rab5if, Zfp646, Dbx1, Zfp868, Gtf2b, Tirap, Lancl1, Bptf, Apex1, Ago1, Fbxo28, Magi2, Emc10, Zfp513, Lrrc14,
Pop7, Tmtc3, Acbd5, Mxi1, Zup1, Rad51ap1, Tmub2, Zmym6, Mob1a, Prr14, Arrdc3, Apool, Drc2, Rbm10, Nkapd1, Cdiptos, Gatad2b, Kat8, Rhcg, Mplkip, Ndufaf1, Ece2, Slc68a1, Mrpl19, Mtch2,
Rccd1, Mark1, Stau1, Rac1, Star, Adgrg2, Mrps18c, Rps17, Coq8b, Mpnd, Cdkl5, Nhlrc2, Rgs9, Wif1, Polr1h, Cacna1c, Rpl24, Ulk2, Ckap5, Kdm1b, Klhl24, Cep350, Incenp, Shroom2, Tob1,
Knl1, P2ry12, Tmem67, Ubr3, Blcap, Psmc6, Dcun1d1, Zdhhc6, Bcas3, Aldoc, Dad1, Stk25, Ptk7, Gtf2i, Ylpm1, Larp1b, Ankrd17, Map3k14, Pde4b, Ccdc177, Anapc2, Atad2b, Zkscan4, Wdr75, Nsl1,
Tomm22, Ascl4, Ddx49, Os9, Fhad1, Fam90a1b, Pikfyve, Phyhipl, Kat2b, Tada2b, Cdhr1, Zfp128, Snx29, Arl6ip5, Cux2, Ranbp9, Copz1, Tox, Cdk7, Trpc4, Col6a6, Tbck, Stk3, Ap2a1, Nr1h3,
Atp6v1d, Arpc2, Lyrm1, Nuf2, Nelfa, Atg2b, Rabac1, Pafah1b3, Mlxipl, Muc1, Rhob, Ube3a, Men1, Ccnd2, Isca2, Ppm1k, Ankhd1, Ythdf2, Hs2st1, Exosc2, Tmem101, Ssbp2, Hirip3, Brix1, Ccdc174,
Lsr, Lamp2, Xrn1, Taf9, Zfhx2, Npc2, Cnga1, Mbnl2, Cuedc1, Ift38, Gm20403, Uhrf2, Pmvk, Fam219a, Mfsd12, Slc30a6, Nfkbiz, Zfp608, Fuz, Cpsf4, Rhbdd1, Cyth1, Fubp3, Fut10, Atxn7l1,
Calb1, Pkig, Creb3l2, Stag2, Zfp35, Ralbp1, Ppil3, Tfb2m, Phactr1, Lyst, Tmem11, Fkbp3, Rpl3, Dmxl2, Dnpep, Kdm3a, C2cd2l, Eif2b2, Stx18, Sepsecs, Gjb3, Btf3l4, Mid1ip1, Slc38a12, Atp5pf,
Prkar1a, Rpl9, Actl6b, Otx1, Mapre1, Cnnm2, Tmem208, Mospd1, Mtfr1, Mrps10, Hnrnpc, L3mbtl2, Spaca6, Secisbp2, Armc8, Trmt1, Drc8, Prorp, Anapc5, Ppid, Agbl3, Josd2, Ercc6l2, Lin52, Acvr1b,
Dlx1, Prlr, Nip7, Arl16, Atf6, Kpna2, Serpinb8, Cdca4, Gm12258, Mphosph10, Alg11, Harbi1, Api5, Tmem220, Zfp609, Cryz, Ascc1, Prepl, Spns1, Zdhhc12, Mmadhc, Ilkap, Rac3, Celsr2, Lgals4,
Zfp62, Cers4, Elmo2, Mpzl3, Rpl12, Tceanc2, Sil1, Dazap1, Ppfia4, Mkrn2, Mrpl11, Sf3b1, Foxp1, Nfatc2ip, Vps41, Map2k5, Ube2j2, Adck5, Cpd, Srf, Lrrc49, Slc35b1, Atosb, H2ac4, Ppp2r5b,
Tbp, Mtdh, Nrf1, Snrpe, Gemin2, Mcmbp, Hoxa1, Adora3, Fzd1, Paxbp1, Rbm25, Gm49342, Pdzrn4, Galnt1, Myo6, Spp2, Ube2b, Chga, Ogg1, Nop58, Maneal, Gatb, Tmem229b, Polr2j, Zscan26,
Luc7l, Wiz, Pdgfa, Snrk, Mapkapk5, Cntrob, Creb3l1, Crebl2, Arhgef16, Fndc3b, Tmem218, H2az2, Ctsd, Acp2, Mcph1, Cyp20a1, Pdcd5, Ppp1r13b, Pdlim3, Ect2, Aldh6a1, Larp4b, Mars1, Gdap1l1, Myo9b,
Kxd1, Ptpn21, Def8, Ints12, Cryzl1, Nrep, Rtn2, Sema6a, Zfp54, Tyw1, Rad1, Pgs1, Rpia, Snx16, Arhgap24, Lonp1, Slc38a2, Ptov1, Wdr19, Zfp958, Tceal9, Pcbd1, Hspa9, Jhy, Rec8,
Msrb1, Col9a2, Llgl2, Agbl5, Rpp30, Eef1akmt4, Ctnnd2, Gcat, Dusp6, Arg1, Zgpat, Pip5k1a, Rad23a, Lrrk1, Med6, Pcca, Hnrnpd, Dnajc17, Ssb, Hpgds, Imp4, Aldh16a1, Yaf2, Ddx42, Nacc1,
Mmd, Rbbp4, Usp40, Cdc16, Gramd2b, Cbarp, Rbm43, Rab22a, Pdha1, Manbal, Ano8, Mrps14, Dcaf6, Zfp51, Tab3, Dhx34, Sdad1, Cblc, Lztfl1, Bin3, Slc61a1, Vti1b, Mad2l1, Zer1, Ccdc9,
Tle2, Myl6b, Dock3, Med18, Ciao3, Pde6c, Kbtbd4, Wac, Uba5, Elovl6, Tmem138, Cntrl, Hoxa2, Slc33a1, Mrpl52, Son, Wdr43, Rsl1d1, Lhfpl7, Prmt7, Zfp560, Tcf12, Smim22, Apbb1, Lrrc8d,
Saxo6, Pigyl, Gm9945, Sin3b, Ube2e1, Fmn2, Rlf, Slc16a9, Ankle2, Cstf3, Tbxas1, Zfp597, Gm29427, Rps27l, Vwa3b, Trappc13, Ubald1, Nol12, Sox4, Kat6a, Lnx1, Fam110b, Klc1, Tnk1, Esrrg,
Ap3s2, Ndel1, B3galt6, Lzic, Banf1, Tmem95, Atp5mc2, Tcn2, Dph5, Tsen2, Abi2, Wdcp, Slc35a2, Dll1, Sema4a, Tti2, Cckar, Safb2, Eps15, Grina, H3-3a, Arfgap2, Rnf7, Tmem248, Snd1,
Lrrc47, Slc72a1, Sptan1, Mitf, Spry1, Ankrd44, Tsc22d1, Fsd1l, Fndc3a, Acy1, Ctnnbl1, Yif1a, Dnajc5, Ldb1, Septin9, B3gat3, Cep170, Prrc1, Irgq, Hs6st1, Zfp451, Ap3m1, Ppp1r3f, Rnf40, Mex3b,
Pheta1, Pcdhgc3, Rpl5, Sdhd, Cep95, Eya3, Tamm41, Six4, Umad1, Kdm4a, Ddi2, Aqr, Fam98b, Polr1g, Cic, Pias1, Slc25a32, Zfp704, Nfkbib, Zkscan14, Cdnf, Zfp574, Dcaf13, Hipk4, Scnm1,
Gatc, Reln, Sh3bp5, Prpsap1, Shroom3, Tmem68, Spata20, Bbc3, Tpm1, Gne, Nfe2l1, Prdm15, Nt5c2, Zdhhc4, Unc45a, R3hdm1, Wwox, Ehbp1, Gstcd, Gskip, Phf5a, Uqcc1, Ndufs4, Rcan1, Timm17a,
Nfia, Rnft1, Ahi1, Uap1, Rpl23a, Nipbl, Pyroxd1, Nln, Tpr, Strap, Polr1a, Naa35, Mrps27, Dhx16, Trpc4ap, Upf3a, Dach1, Trappc3, Ankrd27, Ube2a, Zfp729a, Zfp941, Psmd3, Rhobtb1, Gtf3c1,
Lmo1, Ap5m1, Zfp217, Mafg, Myt1l, Mrpl1, Pacsin3, Nsfl1c, Sall4, Orai3, Col1a1, Bend4, Zfp706, Yju2b, Odr4, Pten, Kansl1, Xtbd1, Clpx, Myh3, Zfp763, Wdr11, Sec16b, C2cd3, Abcb7,
Sack1d, Pgp, Timcc, Ang, AA474408, Msantd2, Afg1l, Dnajb12, Arid3b, Fbxw8, Gabarapl2, 1700018F24Rik, Cdkn2b, Sptbn4, Zfp213, Cyfip2, Vpreb1a, Mbtd1, Ube3c, Lamtor3, Gnb2, Atp13a3, Lemd2, Tmem87b, Mlst8
